GO term: regulation of trans-synaptic signaling by BDNF, modulating synaptic transmission
Species: Bos taurus
Database: Gene Ontology annotations
Description: Any process that modulates the frequency, rate or extent of trans-synaptic signaling by BDNF, modulating synaptic transmission.
Identifier: GO:0150035
Parent terms: is a modulation of chemical synaptic transmission
Regulates: regulates trans-synaptic signaling by BDNF, modulating synaptic transmission
Aspect: biological process
Evidence codes: IEA electronic annotation

Genes annotated directly (1):
- SLITRK5 (SLIT and NTRK like family member 5): involved in, IEA
